# cysteine-type exopeptidase activity

Organism: Canis lupus familiaris
Source: Gene Ontology annotations
Aspect: molecular function
Evidence codes: IEA electronic annotation

Catalysis of the hydrolysis of C- or N-terminal peptide bonds in a polypeptide chain by a mechanism in which the sulfhydryl group of a cysteine residue at the active center acts as a nucleophile.

Genes annotated directly (3):
- SCRN1 (secernin 1): enables, IEA
- SCRN2 (secernin 2): enables, IEA
- SCRN3 (secernin 3): enables, IEA

Further genes annotated to more specific terms (5):
- CTSZ (cathepsin Z)
- ACTMAP (actin maturation protease)
- BLMH (bleomycin hydrolase)
- MINDY1 (MINDY lysine 48 deubiquitinase 1)
- MINDY2 (MINDY lysine 48 deubiquitinase 2)

Identifier: GO:0070004
Parent terms: is a cysteine-type peptidase activity; is a exopeptidase activity
Child terms with annotated genes: cysteine-type carboxypeptidase activity (3); cysteine-type aminopeptidase activity (2)
